Relations of Homo sapiens OOEP in curated interaction databases, through Pathway Commons

OOEP interacts with ABI2 (IntAct/BioGRID) [PMID 32296183]; AIRIM (IntAct/BioGRID) [PMID 32296183]; ALOX5 (IntAct/BioGRID) [PMID 32296183]; ENKD1 (IntAct/BioGRID) [PMID 32296183]; KHDC3L (IntAct) [PMID 25542835]; KIF20A (BioGRID) [PMID 31586073]; KIF9 (IntAct/BioGRID) [PMID 32296183]; LONRF1 (IntAct/BioGRID) [PMID 32296183]; NLRP5 (IntAct) [PMID 25542835]; NLRP7 (IntAct) [PMID 37148315]; NTAQ1 (IntAct/BioGRID) [PMID 32296183]; SNRPB (IntAct/BioGRID) [PMID 32296183]; TCEANC (IntAct/BioGRID) [PMID 32296183]; TLE6 (IntAct) [PMID 25542835].
OOEP is in a complex with KHDC3L (IntAct/CORUM) [PMID 14681455, 25542835, 27525657, 29606347, 37148315]; NLRP2 (IntAct) [PMID 14681455, 25542835, 27525657, 29606347, 37148315]; NLRP5 (IntAct/CORUM) [PMID 14681455, 25542835, 27525657, 29606347, 37148315]; NLRP7 (IntAct) [PMID 14681455, 25542835, 27525657, 29606347, 37148315]; PADI6 (IntAct) [PMID 14681455, 25542835, 27525657, 29606347, 37148315]; TLE6 (IntAct/CORUM) [PMID 14681455, 25542835, 27525657, 29606347, 37148315].